GO term: lipid-A 4'-kinase activity
Species: Pseudomonas aeruginosa PAO1
Database: Gene Ontology annotations
Description: Catalysis of the reaction: a lipid A disaccharide + ATP = a lipid IVA + ADP + H+.
Identifier: GO:0009029
Parent terms: is a kinase activity; is a phosphotransferase activity, alcohol group as acceptor
Aspect: molecular function
Evidence codes: IBA biological aspect of ancestor; IEA electronic annotation

Genes annotated directly (1):
- lpxK (tetraacyldisaccharide 4'-kinase): enables, IEA; IBA
